Regulator (lncRNA or gene): LINC00426 (long independently transcribed non-coding RNA 426)
Species: Homo sapiens
Database: LncTarD

Negatively regulated targets (1):
- MIR4319 (microRNA 4319): Osteosarcoma, sponge, chemoresistance(+);prognosis;cell viability(+);cell proliferation(+); PMID 32620145
